dynein intermediate chain binding
Rattus norvegicus, Gene Ontology annotations

Binding to an intermediate chain of the dynein complex.

Identifier: GO:0045505
Parent terms: is a protein binding
Aspect: molecular function
Evidence codes: IBA biological aspect of ancestor; IDA direct assay; IEA electronic annotation; ISO sequence orthology

Genes annotated directly (9):
- Dnah3 (dynein, axonemal, heavy chain 3): enables, IEA
- Dnah14 (dynein axonemal heavy chain 14): enables, IEA
- Dnah10 (dynein, axonemal, heavy chain 10): enables, IEA
- Ran (RAN, member RAS oncogene family): enables, IDA PMID:18667152
- Dynlt2b (dynein light chain Tctex-type 2B): enables, IBA; ISO
- Pafah1b1 (platelet-activating factor acetylhydrolase 1b, regulatory subunit 1): enables, IDA PMID:11056530
- Dynll1 (dynein light chain LC8-type 1): enables, IBA; IEA; ISO
- Dynlrb2 (dynein light chain roadblock-type 2): enables, IBA; IEA
- Bicd1 (BICD cargo adaptor 1): enables, IBA; ISO

Genes annotated directly: enables, IEA; ISO (4):
Frrs1l Hook3 Sptbn5 Trim58

Genes annotated directly: enables, ISO (4):
- Dnaaf5 (dynein, axonemal, assembly factor 5)
- Dnaaf6 (dynein axonemal assembly factor 6)
- Htt (huntingtin)
- Mcrs1 (microspherule protein 1)

Genes annotated directly: enables, IBA (6):
Dynll2 Dynlt3 Dynlt4 Dynlt5 Dynlrb1 Dynlt1

Genes annotated directly: enables, IEA; IBA (13):
- Dnah9 (dynein, axonemal, heavy chain 9)
- Dnah11 (dynein, axonemal, heavy chain 11)
- Dnah12 (dynein, axonemal, heavy chain 12)
- Dnah2 (dynein, axonemal, heavy chain 2)
- Dnhd1 (dynein heavy chain domain 1)
- Dnah7 (dynein, axonemal, heavy chain 7)
- Dnah8 (dynein, axonemal, heavy chain 8)
- Dync2h1 (dynein cytoplasmic 2 heavy chain 1)
- Dync1h1 (dynein cytoplasmic 1 heavy chain 1)
- Dnah5 (dynein, axonemal, heavy chain 5)
- Dnah1 (dynein, axonemal, heavy chain 1)
- Dnah6 (dynein, axonemal, heavy chain 6)
- Dnah17 (dynein, axonemal, heavy chain 17)
